ISL1 (ISL LIM homeobox 1)
Homo sapiens, ChEA3 tissue library, cervix

Content: genes co-expressed with the factor in samples of this tissue

Co-expressed genes (300):
HOXA6 ERICH3 NRG2 PTCHD3P1 TNNI3K RAB3A OVCA2 ENHO XXBAC-BPG181B23.6 CDRT15 CH17-13I23.3 TPBGL MFAP3L RGS5 FOXD3 ERICH6 GPR146 ESRRAP2 AC213203.1 TP53TG3D CDK3 RP3-465N24.5 C1QTNF3-AMACR SMIM10L2B RP11-23J9.6
RP11-795F19.5 OR8T1P RP4-777O23.3 ALX3 C1QTNF9B RP11-763B22.3 PPIEL MIPEPP3 ERLEC1P1 TMEM191B AC010547.9 AC244489.1 RP11-322E11.6 BBOF1 RAB6C-AS1 CALCB OR2C3 NUPR2 LGR5 CFAP47 RFPL1 PFN1P6 RP11-17M15.2 AC093724.2 RP13-33H18.1
FOXS1 CTD-2313N18.7 TSTD3P SERGEF RP11-123K3.4 REP15 SMIM10L2A CFAP99 ZNF512 KCNK4 RP11-343C2.9 TDH CSPG4P13 RP11-690I21.3 RP11-81A22.5 TMEM191A THBS4 IFITM4P TMC3 PLAC9 RP11-266K4.1 ATE1OSP STAB2 DIRC3 RP11-301M17.1
FAM90A2P GUCY2C RP11-844P9.2 PFN1P3 VPS11 ABCB1 ZCCHC18 DPYS SMURF2P1 IQUB KCNJ4 AC144568.4 AP002884.2 DEFB109D RP11-182J1.14 RP11-903H12.5 PGBD4P3 PFN1P4 TBC1D26 ANKRD20A18P RP11-506K19.1 LMOD1 EVX1 RP11-141C7.2 WEE2
RAB40AL H3-7 RP11-343C2.7 LINC02881 ARSL RP11-307N16.6 PKHD1L1 RP11-508N22.9 ADH1A UGT2B7 UBE2Q2P16 ASXL3 PRAC2 RP11-73B2.6 RP11-96C23.11 RPL13 CYP4F25P FXYD6 SCGB2A2 RP11-553K23.2 TEX26 GPAA1P1 TMEM61 FIGNL2 TRIM26BP
NTF3 ZCCHC12 RP11-369J21.13 RP11-382B18.5 KRTAP5-2 IGFBP7 AC055876.1 IGSF22 RIMBP2 FAM90A1 NUS1P2 RP11-402G3.5 ZP3RP MYBPC1 GLUD1P2 TSSK1B PLGLB2 TEX21P ACSM5 RP11-65B7.2 CD27 AC018804.6 CDX1 RP11-522B15.6 DEFB109A
OR7E101P MTTP NRXN1 RP11-206L10.8 ITLN2 ADH1C ACSM1 UBE2Q2P6 CA3 CCL27 LINC02572 GLUD2 ACOT6 RNF186 SPDYE18 HMGN2P15 CSPG4P5 RP11-23J9.7 TTC36 RFX4 ZNF705A UGT2A3 FAM90A26 AC131097.4 H3P4
FAM91A3P RP11-885B4.2 GCSHP3 OR5BT1P ZNF727 GOLGA8M PFN1P8 MUC3A RP13-210D15.4 LA16C-306E5.2 RP11-113C12.4 RPTN RP11-403F21.4 TMEM238L FAM238A AC090958.5 CADM3 REG3A TRBV27 C3orf80 MUC22 TRGV1 PRSS2 ACSM5P1 CTD-2285G11.1
OR52V1P MYCN MRPL42P4 DEFB109B BMS1P21 PDE4DIPP4 RSU1P3 CYP4F24P FXYD6-FXYD2 OR2A1 MGAM2 IGKJ2 MRPS31P4 RP11-231C14.6 RP11-119J18.1 PARP4P3 HCG22 AC096579.13 ANTXRLP1 LDC1P PPP1R2P2 PGAM2 ZNF423 RP11-433C9.3 RAB44
SAA2-SAA4 ACR RFLNA PNOC CLVS2 RASA4DP INHCAP RP11-403P17.5 RP11-262H14.11 IGKJ1 UBE2Q2P11 RP11-74M13.5 RP1-131F15.2 CLDN34 CEACAM20 AC016582.2 GS1-259H13.13 AC005779.2 RP11-15B24.3 AC023908.1 TSPEAR DLGAP2 RP11-303G3.6 FAM3D DSG1
SIGLEC17P PTP4A1P6 AC092835.2 XKR7 FAM86FP RP11-211N8.3 AC004381.8 CH17-385C13.2 IDSP1 FAM187B2P RP11-481L19.3 GRIFIN CDR1 RP11-166N6.3 PRSS51 DES RP11-453E17.3 CRHBP CTD-2547E10.6 GPR79P ENPP7P2 ANKRD62P1 CRNN CCDC196 SNX18P26
BRWD1P2 RP11-1036E20.7 SYT14P1 SHISA6 OR5BA1P CYP2G1P CTD-2104P17.1 PPP1R2P1 YWHAEP7 OR5BK1P RP11-100G15.10 RP11-741G21.1 CCDC179 TBC1D14 RP11-574E24.3 RP11-403I13.9 RP5-937E21.8 PFN1P10 AC007875.2 GLUD1P6 IGKJ4 HMGB1P35 SCAMP1 RP11-478C6.2 AL365273.1
